fentanyl
Homo sapiens, DrugCentral

Targets (8):
- KCNH2 (potassium voltage-gated channel subfamily H member 2): pIC50 5.74; ion channel
- MAOA (monoamine oxidase A): pKi 5.26; enzyme
- MAOB (monoamine oxidase B): pKi 5.26; enzyme
- OPRD1 (opioid receptor delta 1): pKi 6.17; gpcr
- OPRK1 (opioid receptor kappa 1): pKi 6.71; gpcr
- OPRM1 (opioid receptor mu 1): agonist; mechanism of action; pEC50 9.001; gpcr
- SIGMAR1 (sigma receptor chaperone 1): pIC50 6.45; membrane receptor
- SLC22A1 (solute carrier family 22 member 1): pIC50 4.34; transporter
